ZNF823 (zinc finger protein 823)
Homo sapiens, ChEA3 tissue library, colon

Content: genes co-expressed with the factor in samples of this tissue

Co-expressed genes (300):
ZNF92, GTF2B, AMD1, KATNA1, H3C6, ANKMY2, ATP6V1A, TWF1P1, AP000568.2, ZBTB11, OVOL1, RP11-1035H13.3, PPIAP9, AC107982.4, RPS7P4, FNIP1, PRKCI, SKP1P1, RP11-125O5.2, ATP5F1EP2, RPSAP61, IFNWP2, SREK1IP1, RNF148, HNRNPCP1,
LDHAP7, RHOT1P3, RP11-102M11.1, RP3-382I10.7, DIPK2A, TRAPPC8, FNDC7, FBXO33, DBR1, TMEM38B, YWHAQP7, RP11-849F2.7, ASB10, ANKRD13C, SPATA22, KRTDAP, KRT18P17, ZNF443, EEF1A1P4, EVPLL, SLCO1B7, RP11-342M1.6, EIF4BP7, SPTY2D1, CD55,
CCNB1IP1P1, CFAP161, RP11-959F10.6, AC090286.2, SLC25A20P1, MSH4, RBBP5, CTB-164L20.1, PLLP, IFITM10, RFPL3S, RLF, RP11-174O3.1, ALLC, CCDC121, TNFRSF10D, ZNF143, KYAT3, EEF1A1P9, ZNF184, THAP1, ZRSR2P1, ADAM5, ZNF878, IL31,
ATP6V1E1P1, EEF1A1P1, SPATA31H1, TRMT5, SLC6A3, ATP5PD, DCDC2B, ATG16L1, SLC10A5P1, RP11-767N6.2, CFAP53, GARIN5B, RPS27P29, C20orf173, PALS1, CTNNA1P1, TAF13, PITHD1, RANBP6, CATSPERD, FAM47B, AP000438.4, NUTM2F, RP11-728K20.1, ZNF410,
ZNF485, GUCY2D, CCNC, TMEM38A, PCDHAC1, CTD-3105H18.4, IRX2, PPP4R2, ZNF77, RP11-587D21.1, IFNA2, CCDC62, RP11-283C24.2, IFNA12P, NACA3P, RP11-2C24.5, KCNJ4, SLC22A10, NCEH1, CDKL4, RABGEF1, PMS2P6, RP11-355O1.7, SPAG1, FABP12,
IL17F, PCDHA13, VHLL, HSP90AA6P, TEKT3, UBTFL6, GNAT1, CCT5P1, ZSCAN12P1, RPL4P4, RP3-477O4.5, GAPDHP46, SPINK8, LARP1B, RMND5A, C1DP2, EEF1GP1, DCDC2C, RNF133, RAET1L, TFRC, RP11-178C3.1, HIPK4, PCDHA8, MGME1,
OR4D2, PKDREJ, TXNL4B, OR2C1, KRT18P4, NUTM2E, NUP210L, CTB-60E11.11, ABCB7, ZNF57, BBS7, BZW1P2, PPIL4, SPAG6, SNX16, RP11-762I7.5, RCHY1, EEF1DP8, FBXO28, SNX6, DNAJA1, TFAMP1, SPMAP1, WDR49, GS1-124K5.2,
RPL24P4, USP50, MAD2L1BP, AC005517.3, SETD3, PRX, CFAP45, HSPD1P10, KPNA7, ARFIP1, KDM5B, RP11-29H23.6, MEX3C, RPL9P31, ABI1, CTD-2060C23.1, VN1R11P, AC024937.2, SMG1P2, ULBP3, GAGE10, HSPA4, ZNF263, TUBA3GP, ENDOU,
GAS2L3, ANKRD26P1, SACK1B, RPL7P50, RP11-113K21.3, AK6, CCNT1, RPL10AP2, DCPH1, PIP5K1P1, SERINC5, CIMAP2, DYNC1I2P1, GHC-602D8.2, SLC6A13, SLC16A1, LRRC37A11P, ENO1P1, PUM1, PCDHA1, PAQR5, PPP4R3A, DLX2, DDX3X, FUT5,
ZNF473, FHIP1A, DNAI2, GPR156, RPL26P37, TYW1B, CIPC, KLHL15, RP11-75A9.3, C1DP4, ZNF124, LRRC43, HSF2, ACSM1, RP11-500M8.7, CTSLP1, RP11-841C19.1, RP11-67P15.1, INIP, RP5-849H19.2, RPSAP52, EEF1A1P19, AL590763.5, RP11-644F5.15, ACTR6,
ZNF800, IGBP1P1, EPB41L5, CDC42P2, HNRNPA1P15, MRPL47, HAUS1P2, TMEM81, EIF5A2P1, TNXA, FAM209B, RP3-403A15.1, SLC7A5P1, RPL7AP56, BAZ1A, HSP90AB2P, RP11-793K1.1, RP11-723O4.3, RP11-651P23.4, TUBB8P3, RPL10AP3, SLC35A1, PSD2, AC004066.2, RP11-180P8.5,
ATP5MC1P3, AC002519.6, RP11-673D15.9, NEK11, TTC41P, SIRT1, CTD-2564P9.3, FDX1P1, KLHL28, SOD1P2, ODR4, RP11-1H15.1, AC092570.1, ATP5PDP3, AC008592.3, MAP1LC3B2, RP11-434D2.11, RP11-325O24.1, RRN3, RPL26, RP11-1082L8.1, RP1-161C16.1, CHMP5, DYNLL1P5, PRELID1P1
